# Increased CSF lactate

Organism: Homo sapiens
Source: DisGeNET, all sources
Class: Finding

Score 0.1 to 0.3 (87):
BCS1L, COX6B1, COX8A, COX10, COX15, ECHS1, MDH2, MT-ATP6, MT-ND1, MT-ND2, MT-ND3, MT-ND4, MT-ND5, MT-ND6, MT-TK, MT-TL1, MT-TN, MT-TS1, MT-TT, MT-TV, MT-TW, NDUFA1, NDUFA2, COXFA4, NDUFA6,
NDUFA9, NDUFA10, NDUFB3, NDUFB8, NDUFB9, NDUFB10, NDUFS1, NDUFS2, NDUFS3, NDUFV1, NDUFS4, NDUFS6, NDUFS8, NDUFV2, PDHA1, SCO1, SDHA, SURF1, AIFM1, SCO2, LRPPRC, FASTKD2, TXN2, NDUFAF3, HTRA2,
NDUFAF4, NDUFA13, NDUFAF1, TACO1, TIMMDC1, LIPT1, NDUFB11, TRMT10C, RMND1, DARS2, FOXRED1, TMEM126B, NDUFA12, COQ8A, RARS2, SLC25A19, SLC39A8, SLC13A3, MRPS34, NDUFAF5, NARS2, NUBPL, SLC19A3, COA8, GFM2,
COX14, GFM1, PNPT1, MTRFR, NDUFAF2, COX20, MTFMT, NDUFA11, NAXE, NDUFAF6, NDUFS7, PET100

UMLS: C1167918
